Organism: Mus musculus
Source: TFLink, small- and large-scale evidence (part 2 of 2)

Targets, continued:
Nup107 Cdca7l Serinc1 Abcg2 Fkbp8 Med26 Lims1 Rpl18a Sstr2 Gm28043 Zfp94 1700064H15Rik Map2k4 Psma1 Rnd2 Cyb561d2 Pdcd6 Tcta Polr2h Zfp367 Trak2 Wdr74 Ano6 Ak1 Psph
Cdk11b Atp6v0d2 Hycc2 Hoxd10 Nlk Stx8 Gemin7 Cdk9 Chmp3 Rars1 Gabpb1 Ifrd2 Ing5 Nebl Rcan1 Tcerg1 Qtman Cd300lf Fgd2 Zfp629 Rab19 Zfp91 Zfp946 Pafah2 Zfhx2
Cep128 Gm10722 Tma16 Sap30l Rapgef3 Isg15 Nfyb Rps8 Proser3 Gins2 Sars1 Fam167a Slc45a4 Il3ra Bambi Rhno1 Prpf40a Selenof Tor1aip1 Anapc13 Gm10782 Acly Iftap Mknk2 Ifi35
Hint1 Sult6b1 Rad18 Intu Rpf1 Bnip1 Tkt Chchd4 Zfp322a Zfp719 Calu Asb15 Acot7 Sri Hmces Prkag1 Cops2 Abhd11 Eif4enif1 Ccdc12 Cercam Cops7a Mgme1 Chmp7 Hrob
M6pr A730049H05Rik Snrnp35 Cyrib Fam229b Grhl3 Cdiptos Pkd1 Gemin6 Mettl22 Siae Armc1 Lars2 Ppil4 Rtkn2 Hilpda Dnaaf19 Zzz3 Acot2 Pnpo Gtf2a1 Tagap Zc3h13 Glg1 Prdm4
Pdss1 Pknox1 Myo1c Ric1 Sgo1 Commd1 Ercc6l2 Eif2b4 Anapc16 Galt Pigh Depdc7 Cox7a2l Gtpbp1 Amt Ptma Cbr3 Dynll1 Gemin4 Usp33 Cfap20dc Arpp21 Anapc5 Dhx30 Naglu
Zpbp2 Gpr34 Omg Fastkd1 Ubap2l Bmyc Rsu1 Rnf141 Tti2 Pole3 Zfp770 Mcoln1 Sack1g Tpk1 Polg2 Atxn2 Kxd1 Stap1 Thra Tert Mipol1 Pipox Gna13 Hibadh Usp28
Necap2 Frat1 Mrps9 Tex10 Strn3 Lax1 Dyrk3 Mrpl37 Ddx54 Ndrg3 Mef2c Dennd4a Usp53 Gmppb Diaph1 Ppil3 P2rx4 Gpd2 Cfap45 Hnrnph3 Ndufaf8 Ostc Ndufc1 Mix23 Mapkapk5
Ube2e2 Gpn3 Ptgr2 Thap12 Eaf2 CN725425 Adgrl1 Slx9 Pars2 Ddx41 Nr2f6 Ramacl Adam15 Dlec1 Cdkn2aip Rbbp5 Fxr1 Sertad3 Rps24 Safb Lsm5 Thrb Pus7l Phyhd1 Kpnb1
Rilpl2 Zfand2b Zbtb43 Abl2 Ifnar2 Akap8 Pja2 Zfp882 Ddx50 Iqgap1 Fdxacb1 Tigd2 Eif3l Bag1 Tnfaip1 Sirt4 Tssk6 Ube2q1 Nupr1 Vpreb1a Ipo7 Rab9 Zfp995 Cfap157 Usp4
Ddx20 Srr Mrpl52 Ezh2 N4bp2 Pi4kb Mdh1b Thap2 Sf3b2 Kcnb1 Itgal Reep3 Slc18a1 Pex11b Klhl6 Arhgef7 4930447C04Rik Ankmy2 Sh3gl1 Cog2 Eif2s3x Mrpl49 Alpk3 Ttc1 Sugt1
Ubr2 Zcchc9 Nmbr Siah1a Vps26a Nuggc Upp1 Cdc73 Rusf1 Ncf2 Ccm2 Smim33 Fbxo8 Trip12 Slc35b4 Galk2 Prkcz Kifc3 Eaf1 Carinh Pou2f1 Pla2g15 Wfs1 Cog7 Xaf1
Srsf11 Slc9a8 Ddr1 BC025920 Cyb5d1 Prmt5 Ssbp3 Ttc7 Orai1 Mtf1 Zbed6 Slx4ip Psmc3 Exosc3 Golgb1 Snhg16 Pold1 Psmd2 Tmem185a Pbrm1 Tlk1 Thap11 Erg28 Cndp2 Rbm14
Zfp518a Wdr1 Nudt13 Fbxl13 Prr5l Scarb1 Selplg Spata6 Adck2 Mcee Flywch1 Ncapg2 Sclt1 Hoxa7 Nkiras1 Ints5 Pbld2 Or52n4 Mdm4 Tnpo3 Nde1 Brf1 Mto1 Tmco1 Usb1
Xab2 Ddx24 Dpy30 Fas Rpl21 Shb Hvcn1 Znrf1 Rrp36 Usp6nl Stambpl1 Dync2li1 Smim26 Pih1d2 Arl1 Taok1 Snap47 D2hgdh Cct6b Clk4 Creb3l2 Klhdc3 Spryd3 Kyat3 2010109A12Rik
Klhl8 Gna14 Mkks Zc3h18 Senp1 Rab24 Creld2 Golga2 Nptn Mtch1 Prps1l3 Srek1ip1 Gal3st4 Gm10392 H2bc18 Cox5a Mkrn1 Ift88 Abcd1 Gabarapl2 Ccdc6 Ccdc127 Gtpbp3 Ddrgk1 Crip2
Ckap5 Cep170b Mrpl13 Canx Frg2f1 Plekhj1 Gaa Chrnd Dyrk2 Klhl15 Exoc4 Eif2ak1 Mef2b Gphr Hspa4 Vcl Phf6 Sinhcaf G6pc3 Arhgap45 Gtf2a2 Rwdd2a Gpn2 4930558K02Rik Lemd2
Lsm14a Evi5l Kynu Med13 Ramp1 Rrp9 Chka Marcks Pip5k1a Dhx9 Pds5a Scara5 Nsa2 Zfand5 Klf16 Mpzl3 Rpl27 Usp16 Cep72 Josd1 Mapre1 Numa1 Cmtm6 Larp4 Dcaf13
Ap1g1 Akirin2 Med20 Gm43302 Poc5 Slc25a51 Taf6 Ccny Iqgap2 Nlrx1 Cep57l1 Hnrnph1 Cox16 Cbfa2t3 Arf4 Gm21985 Adat2 Gm20517 Tedc2 Iscu Rpl15 Nudt8 Tacc1 Armcx5 Eri3
Slc25a22 Bloc1s5 Gm42878 Lyrm4 Tut1 Brdt Axdnd1 Tbce Kctd6 Rasal2 Fau Otud7b Limk2 Polr2i Ppdpf Trappc14 Igkj4 Por Mterf3 Vps33a Scml4 Cryz Etv6 St13 Gpr18
Tfpt Mrps18c Tcf4 Pcbp2 Tyw3 Golga5 Arl2bp Eif4g3 Sez6l2 Mrpl58 Brox Nod2 Mmadhc Shld2 Mapk8ip1 Smim12 Asrgl1 Ankrd50 Mturn Rspry1 Pxmp4 Lasp1 Ddias Fam81a Bcs1l
Gm28041 1700102P08Rik Plekhm3 Alkbh1 Polr2f Mark2 Rbm5 Ppid Katna1 Gatad2b Chuk Dnajb12 H3c2 Cd36 Srebf1 Rpusd1 Akr1e1 Rpf2 Arhgap30 Adam9 Mlycd Acacb Zfp821 Prrg1 Trp53i13
Zfp628 Mkrn2 Il2ra Akap10 2700049A03Rik Adprhl1 Eef1b2 Srp72 Fam98b Tlcd2 Prrg2 Cops9 Snx2 Zfr2 Fuom Mtres1 Syn1 Cwc27 Lamb3 Fam185a Cdk20 Tnfrsf8 Elob Mvb12a Fbxw7
Gpatch2 Tor1a Lyn Pfdn5 Lrrc27 Orai2 Zfp459 Ccdc34 Mcm4 Hcfc1 Ms4a7 Kazald1 Eral1 Dhx37 Seh1l Taf1c Ipo5 Atg12 Selenop Sephs2 Inppl1 Lgals3 Lrig3 Ect2 Pnpla3
Zgrf1 Cyb5r4 Cenpw Tamm41 Ntan1 Micos10 Trmt112 Mis18bp1 Mnmip1 Irak4 Mysm1 Rplp1 Stxbp5 Cox20 Plagl2 Acss1 Traf5 Echdc1 Fuca2 Gdap2 Tsen15 D8Ertd738e Ccdc192 Hdac5 Myl12b
Zfp747 Ppp1r37 Slc35a5 Mrps17 Spcs3 Cenph Spart Ldah Cimip3 Skic8 Cul4a Nup205 Kmt5c Tsc2 Xbp1 Pithd1 Sf3a2 Klhl18 Acox3 Afmid Sir2l1 Rffl Abca3 Spast Adpgk
Sgo2 Impact Camk2a Pfkfb3 Tm2d1 Uqcrfs1 Itga2 Abhd10 Bcas3 Fbxo30 Erln Gm9903 Pabpc6 Myd88 Pou1f1 Rsl1d1 Bard1 Phf10 Cacng2 Trim36 Spred2 Endou Dis3l2 Rpl37 Nip7
Zfp408 Jmjd4 Ephb4 Igsf8 Slc68a2 Hmgcl Tpra1 Neurl1a Usp9x Dnaaf4 Mtfr1 Snapc4 Qsox2 Itch Bcl7a Alg11 Mob4 Gm5447 Poldip3 Mrpl11 Taok2 Gpld1 Timmdc1 Fstl3 Hnrnpk
Zfp961 Dusp12 Gpatch8 Lsmem1 Rad51 Zfp960 Trim24 Smad4 Ccnl2 Gstm1 Top1 Pmel Borcs8 Ahcyl2 Tgif1 Tyw1 Magi1 Cisd3 Pmpcb Clk1 Cd82 Tespa1 Zfp251 Nat8f1 Senp7
Mvk Brd4 Cyren Palmd Rnf114 Rab6a Trmt61a Eeig1 Trappc4 Map2k1 Brf2 Ephx1 Sf3b3 Slc35g1 Kctd12 Nol11 Med9 Cebpz Rmp64 Uqcr10 Snx11 Tmed3 Nsmce4a Ahdc1 Stard8
C2cd2l Cilk1 Pik3r1 Fbxw5 Tial1 Mettl4 Mbd4 Kdm3a Higd1a Tnnt1 Ankrd17 Ado Cdk6 Dusp18 Nup35 Lig3 Gulo Mtpn Ppp1r15b Gm2381 Mgat2 Txn2 Hnrnpa2b1 Itpk1 Qtrt1
Pml Mindy2 Smurf2 Ppm1d Qrich1 Pomp Slc33a2 Crls1 Lars1 Pex3 Nap1l1 Rragc Capza2 Ctnnd1 Trim16 Arrdc3 Slc35e2 Eif4e1b Mettl5 Cox18 Ostm1 Gdpd2 Ift80 Ptcd1 Atg13
P2ry12 Ifi214 Nt5c2 Cdkn3 Klc2 Taf4 H2bc12 Zmym6 Ubc Dpm2 Vma22 Ppig Fam204a Nbeal2 Rnft2 Cdk7 Esco1 Igkv11-125 Dcps Cxcr3 Ugt1a1 Rcc1l Grin1 Syne2 Arhgap39
Stat3 Il34 Otub1 Slc4a2 Ppp3r1 Cage1 Tmem175 Rassf7 Eya2 Mfap3 Armc8 Rbpj Nxf1 Ccdc85b Rps3a1 Nfatc2ip Zfp729a Arih1 Klhl40 Slc22a14 Nutf2 Clp1 Ska1 Psma5 Arhgdib
Cers3 Lrrc63 Nr4a3 4933406P04Rik Slc38a9 Ahcy Ppp1r9b Smap2 Slc35c1 Mcm6 Ngrn Mapk1 Acbd4 Thg1l Rpl11 Pigc Ascc1 Chd8 Lmnb1 Strada Smarcc2 Urb2 Rapgef2 Mgat1 Dbi
Cnst Amotl1 Actr10 Map3k10 Scrn3 Uba6 Zcchc14 Emc9 Tfip11 Slc25a17 Ywhab Cep78 Glb1 Enkd1 Scn1a Slx4 Map6 Ro60 Zswim3 Alas1 Sharpin Rbck1 Uhrf1 Emb Armh3
Cytip Ankib1 Polr1d Leng8 Tubgcp6 Lrrc75a Rsrc2 Cnot9 Ucp2 Ccna2 Cdca7 Asphd1 Nrip1 Naaa Cfap46 Hacd2 Mrpl10 Akna Snx10 Cpsf1 Srsf6 Atp13a3 Plcxd2 Arhgap19 Usp30
Katnip Dclre1a Rabep2 Polr3b Mgrn1 Adprs Mpc2 Washc2 Stk3 Dazap1 Papss1 Trim67 Glmn Tmem183a Trub2 Il16 Hnrnpul1 Nlrc4 Pgam1 Pgp Ccdc138 Insc Alyref2 Glrx2 Suz12
Cnbd2 Kcnd1 Ifih1 Dbnl Lrba Pgls Peds1 Gin1 Lurap1 Rprd2 Shcbp1 Mrnip Tmppe Arl2 Rhot1 Pts Dppa2 Spring1 Wdr11 P4ha2 Sympk Mrpl12 Cluh Capzb Nsdhl
Ppp1r12b Plgrkt Tmem184a Tmem186 Senp2 Stard10 H2ac4 Tango2 Tbp Dync2h1 Zfyve28 Dll1 Parp9 Csnk2a1 Ccl25 Cdk1 Cul3 Myo1e Efcab9 Heatr1 Wdr47 Phb1 Psmd1 Chchd2l2 Ube2l3
Gm29609 Chac2 Hexb Cops3 Erlec1 Spsb3 Zfp709 Ranbp17 Dhx34 Spmip7 Zfand6 Spryd7 Fubp1 Cct5 Pdcd2 Orc6 Kdm5b Tbc1d7 E130208F15Rik Rps13 Eif4b Cdk5rap1 Ndufb5 Snf8 Mettl18
Ptpn21 Snrpa1 Kcnn3 Pde4b Pes1 Sntb2 Vwa5a Ube3a Cfap300 Tent2 Pkd1l3 Gnpda2 Slc30a9 Cyb5rl Zfp563 Commd5 D130043K22Rik Ulk4 Sdr39u1 Gata2 Hpcal4 Otud6b Fmc1 Hs2st1 Dnaja1
Spag6 Prox2 Eef1akmt4 Arnt Lcmt2 Gpr137c Ccdc17 Atp5f1c Med16 Tmem59 Lpcat3 Unc80 Ift22 Cntnap2 H3c1 Mast4 Rnf44 Sco1 Phlda1 Timm9 Kdm6a Coro2b BC035044 Gpsm1 Nudt1
Rnf225 Slc25a20 Abhd4 Nf2 Zbtb3 Ddx55 Ccdc62 Snx19 Sbds Mrps21 Trp53bp1 Zfp950 P3h1 Mdn1 Tmem237 Otud7a Lonp1 Tnks Zfp825 Fam220a Dnaaf10 Hexa Arl16 Mmp15 Tmem191
Stk11ip Sem1 Rnf157 Cdx4 Dlx1 Eml6 Cs Ung Chd9 Slc16a6 2310033P09Rik Zfp467 Arhgef37 Ammecr1l Lrr1 Nt5dc1 Atp1b1 Eapp Rab43 Psmf1 Jade1 Zfp551 Plpp1 Midn Plekhb1
Ppp1r14b Dnajc5 Cd109 Zfp111 Ate1 Rab5a Igkj2 Zfpl1 Zfp35 Ift122 Dkkl1 Ehd3 Twsg1 Rfesd Prmt7 Atxn7l3 Gk5 Sit1 Snx7 Psme3ip1 Erh Ebf1 Cox10 Rac3 Nckap5l
Tmem229b Upf3b Gbp4 Ankrd13a Slamf6 Slc8a2 Pphln1 Npc2 Ern1 Dnpep Gm9978 Bms1 Patz1 Siglecg Wdr35 Mbd2 Maea Fbln2 Rassf2 Dph3 Hsp90b1 Optn St8sia1 Cops5 Tmed10
Zbtb20 Fbxo10 Fam110a Cdk2 Map9 Hnrnpab Uba52 Sfxn4 Rasa4 Tnpo1 Pdxdc1 Eif1ad Mthfd2l Slc6a8 Vcf1 Cdc25b Cfap52 Eya3 Plekhf2 Dhx32 Tmed7 Dld Ndufc2 Ppp2r5a Dram1
Snapc3 Pak1ip1 Fkbp3 Reep4 Arvcf Casp8 Psmd5 Nucleolin Pigw Cfap61 Rbm43 Efcab11 Tbx3 Cmas Zc3hc1 Romo1 Ncbp2 Hcfc1r1 Snrpd1 Pkdrej Lyar Kif3b Rbm25 Plekha2 Smim5
Ankhd1 Xpc Fabp5 Spr Cipc Pex5 Aasdhppt Psmb4 Gins3 Sos1 Scamp2 Oas3 Mthfd1l Grk4 Hint3 Msh3 Gcc2 Magohb Scnn1g Dnajc17 Vcp Rps5 Mageh1 Fos Card10
Hscb Zfp658 Ankrd42 Airim Thumpd1 Plag1 Cx3cl1 Snrnp200 Usp46 Birc2 Cdc5l Gm27021 Bend6 Tsnax Rtraf Gzf1 Rmnd5a Hsd17b4 Klhdc8b Vps39 Gtf2f2 Ptpn4 Tm2d3 Rab13 Sdhc
Carf Gde1 Ywhaq Nradd Xxylt1 Fam117a Carm1 Irf9 Smg6 Ccnd3 Dynlt4 Trappc10 Fh1 Prkdc Khdc4 Chmp2a Ffar2 Epg5 Psmc4 Ogdh Aco1 Pom121 D3Ertd751e Zfp1006 Arhgap26
Rgl1 Cc2d1a Kmt5b Rfx1 Myl6b Tomm40l Psd3 Vps18 Zfp383 Samd9l Pcnx4 Zmat5 Rab29 Rest Ubl5 Zfp207 Garin3 Mx2 Eif2s1 Mcm7 L2hgdh Slc25a46 Cox6b2 Fam221a Tmem126b
Arhgap1 Zup1 Map2k6 G0s2 Gtpbp2 Rptor Nipsnap3b Mttp Utp25 Tsn Ssbp1 Cartpt Mospd1 Tmem147 Mpnd Cd6 Aagab Cyp4f13 Nol8 Cdc50a Tnp2 Cggbp1 Ccdc86 Cc2d1b Megf8
Nfyc Cnnm2 Mrpl16 Rara Calm1 Virma Eef1akmt3 Prcp Calm3 Upf3a Rps20 Zfp239 Cntrl Lin54 Adk Clpb Gm14393 Rpl12 Peak1 4930523C07Rik Aff1 Upf1 Fastkd5 Rpl35a Ranbp10
Myl6 Rfx3 Mxi1 Gm2a Id1 Hcls1 Ifnar1 Mbtd1 Epn1 Fbxo46 Timm50 Nceh1 Fzd3 Xrra1 Fxyd5 Zdhhc5 Dus4l Pno1 Dennd1a Lrriq4 Pi4ka Mrs2 Myl4 Itsn1 Actb
Sp2 Asb6 Uqcc4 Azin1 Psmd9 Lnpep Zfp410 Rbbp9 Tab3 Stmn2 Madd Marchf2 Pde10a Churc1 Aldh16a1 Ftl1 Mrps16 Tmpo Hoga1 Pheta1 Man1c1 Adss2 Fbxw2 Cdhr1 B3galt6
Rce1 Commd10 G3bp2 Meaf6 Ehf Hdhd3 Atf7 Unc50 Rab1b Dpp4 Rad52 Clec12a Tex19.1 Dcaf17 Lonp2 Ciao2a Smarcd2 Smndc1 Dhx40 Igkv14-130 Ccdc59 Pqbp1 Zcrb1 Tmem41b Mcat
Kif2c Stpg2 Flvcr1 Slc4a3 Metrn Dbn1 Nol6 Dnajb4 Aacs Luzp1 Zfp874b Pcdhgc3 Ctr9 Knstrn Notum Pip4p1 Gtf2i Rnaseh2c Pomgnt1 Hydin Samtor Trappc2l Fam76b Dzip1 Mfsd2a
Rnf7 Oxsr1 Snap29 Gm17535 Slc25a13 Slc25a14 Nup85 Foxp1 1810049J17Rik Tspan4 Wipf1 Cd247 Polr2c Crebzf Zfp764l1 Gm10840 Kif18a Selenoh Eif5a2 Sapcd2 Lrguk Lrriq1 Celf2 Hook1 Cd79b
Tmem127 Eci1 Zap70 Ift38 Snx1 Itgb3 Rhbdd3 Pgap1 Ndufv2 Btla Stxbp3 Haus8 Snrpa Syce1 Zfp953 Idh1 Ubap2 Ezh1 Maged1 Necap1 Akr1a1 Ipo4 Sos2 Stom Cep44
Aimp2 Utp18 Ext1 Depdc1b Gsn Psme4 Cnot12 Galnt10 Harbi1 Mrpl30 Mbip Bcl6 Ubxn4 Mast1 Blzf1 2200002D01Rik Zfp558 Brcc3 Zfp457 Med30 Rpl22l1 Ergic3 Gcn1 Eef1akmt2 Gemin8
Ndufa12 Snx32 Zranb3 Tent5b Sbk1 Spns1 Zbtb37 Timm10 Arhgap12 Ctdp1 Cdkal1 Cacna2d2 Ppme1 Polr3a Gng7 Wee1 Bbof1 Slc25a4 Trim32 Rps14 Fbxo22 Timm13 Carnmt1 Prpf38b Ccdc107
Baz2a Nucb1 Capn3 Ralbp1 Ggnbp1 Dmac2 Acbd5 Med31 Tfap4 Fscn2 Shld1 Cfap58 Yy1 Srrd Spdl1 Lemd1 Abhd12 Pold3 Gdpd1 Fam149b Cnih4 Relch Rps11 Caprin2 Tmf1
Mterf2 Eml2 Slc7a5 Pgf Vangl1 Ppp2r1a Tpmt Wdr31 Trp53inp2 Tex261 Cfap97 Mcrs1 Csnk1d Fancd2 Slc25a15 Cables2 Zfp219 Bri3bp Mul1 Crbn Lyrm2 Pigb Ebna1bp2 Tbl2 Psmd8
Cdc25a Gmpr2 Tmem42 Dtx3l Ndufs5 Sh3bp2 Arl15 H2-T24 Usp8 Nup188 Synj1 Slc9a1 Snd1 Zdhhc7 Atp5mg Sf3b1 Nek9 Nolc1 Ensa Prdx1 Gmeb2 Tbc1d22b Aldoa Exosc8 Hnrnpf
Mrps2 Ccrl2 Rbm12b2 6430550D23Rik Bloc1s6 Tmem25 Kif20b Cycs Pyroxd2 Jpt1 Dut Tnfaip8l2 Sel1l Cfap263 Smg1 Sirt6 H2bc7 Zfp369 Nelfb Golm2 Pla2g6 Nup210 Ankrd54 St6gal1 Gtf2e1
Ackr4 Noazfp Sncb Atp5po Tyw2 Srsf4 Zfp157 Jmjd1c Nt5c Fdx2 Mymx Enah Bin2 Mrpl27 4833439L19Rik Rdh12 Mcf2l Mtr Zfp397 Eif2ak3 Ikbkb Lsm3 Ppfia1 Ninj2 Zbtb26
Phpt1 Mapk3 Hectd4 Arv1 Scaf4 Arap1 Zbtb18 Abt1 Esyt2 B3gnt5 Mzt2 Psmg3 Nexn Kcnk13 Mydgf Ccs Tfcp2 Gm20604 Rac1 Vps51 Tti1 Cdca8 Taf6l Slc66a2 Slc25a40
Dus1l Pxk Ttc17 Ccp110 Ighv1-85 Ubl7 Cnot2 Vkorc1 Aggf1 Rasal1 Dip2b Garem1 Dnhd1 Ap3s2 Cab39l Saxo2 B2m Xrcc2 Erp44 Pkd1l2 Ube4a Fbxo45 Smyd4 Selenoo Ptk2
Scnm1 Atp6ap2 Asb13 Hormad2 Dffb Vti1b Scly Clptm1l 2310022A10Rik Boll Setd2 Orc5 Mrps28 Slu7 Pigyl Ppp1r8 Drg2 Fhad1 Mapk8ip2 Mre11a Rhoq Il12a H2ac23 Them6 Zfp235
Tatdn1 Ccz1 Nacc1 Dnajc18 Trp53i11 Commd2 Gpatch1 Hspa14 Tbc1d13 N4bp3 Inpp4b Akr1b1 Gabrg1 Ola1 Son Gm9821 Lrsam1 Hexim2 Pcnt Ngef Zfp184 Krt222 Homez Rasa1 Ndufb2
Ndufa5 Mafa Dusp22 Dusp10 Pacrg Mtmr10 Dynlt5 Ccnt1 Mrpl45 Magt1 Ankzf1 Atp9a Lrrc8a Osbpl7 Zc3h6 Serpina3f Lipa Rxylt1 Icam2 Anapc4 Sike1 Atn1 Lmna Xrcc1 Paip2
Scn9a Gba1 Gm10642 Rhog Frmd4a Mpv17l Ccnj Cat Zzef1 Mnt Triap1 Mab21l3 Rhbdd1 Faah Sdr9c7 Kbtbd7 Srrm1 Gabrp Sumf1 Pagr1a Anxa4 Diaph2 Aco2 Rplp0 Dnttip2
Gpr160 Adam17 Derpc Rpl36 Rnasel Enpp4 Nup153 Rnf11 Gm6034 Fgr Tmed4 Rabgap1l Xkr5 Cox19 Ppp6c Dph6 Polr3f Htra2 Ribc2 Nsd3 Fchsd2 Dnajc19 Rps19bp1 Sun1 Rps9
Mon2 Garin5a Qtgal Herc6 Dcaf10 Bpgm Pcca Odad1 Apeh Yme1l1 Clasp1 Nup133 Tmem223 Psme2 Spata7 Dnaja2 Grap Lcp1 Ppm1l Gm10699 Kcnh2 Atp8b2 Ahctf1 Hadhb Rps29
Pitx3 Serinc4 Ddx56 Gosr2 Wwp2 Ccdc73 Asxl1 Commd4 Kctd5 Rrn3 Myc Alcam Ip6k1 Mt3 Pias1 Trap1 Pank3 Zfp850 Npepps Lima1 Brwd3 Atp2b1 Ccdc77 Slfn8 Nectin2
Efcab7 Supt6 Rbm48 Ddx3x Rps21 Zscan25 Dnal4 Snx13 Zcwpw1 Gm10941 Robo4 Agap2 Cep70 Atg5 Gns Map3k21 Tmem87a Mycbp Adsl Baz1b Mfsd11 Capn10 Etv3 Tm9sf4 Esrrb
Plekhg2 Ptrh2 Znhit6 Slc25a29 Rc3h2 Trim56 Atpaf2 Mtif3 Stard3 Oosp1 Lig1 Rras2 Trim65 Ndufaf2 Slc17a9 Atp6v0e Riox2 Cdca2 Rras Tmem192 Tmem169 Zfp90 Pierce2 Fbxo28 Cgrrf1
Desi2 Taf1b Pop5 Spp1 Psmb2 Prdx5 Prickle2 Mrpl9 Coq2 Pacsin2 Nfkbiz Trmt1l Pacsin3 Ddx25 Enkur Itfg2 Rpl10l Zdhhc12 Grwd1 Npat H2aj Mau2 Kif9 Abcb7 Cby1
Qser1 Prelid1 Gm10720 Lsg1 Il21r Hjurp Hspa9 Tuba4a Fto Pdcd10 Cradd Ppp1r12a Usp40 Gmds Pms2 Ubfd1 Rbm15 Opa1 Prss36 Rbmxl1 Borcs7 Cars2 Wdr59 Oas1c Zmynd11
Natd1 Gsk3a Ablim2 Slc12a8 Mapk1ip1 Gm20715 Pcm1 Fpgt Zfp386 Rreb1 Elk3 Coq6 Ddx51 Gatb Nsg2 Trappc11 Utp6 Prim1 Wdr55 Wbp4 Gtf2b Npdc1 Eif3j1 Qpctl Clcn7
Gmfb Ypel3 Ints10 H2az2 Pagr1b Drc8 Sycp3 Poldip2 Pmvk Rsad1 Rcor1 Ocel1 Ap2s1 Arc Nek6 Aamdc Cops4 Marf1 Ikzf5 Sec14l1 Arl5b Cd59b Nufip2 Zc3h12a Hsd17b14
Dnajc16 Creb3 Ncam1 Smg7 Ppp4r2 Naxd Mppe1 Slc26a2 Psme3 Tubgcp5 Fbxl12 Entrep3 Mrpl55 Bcl2l1 Chkb Ptpn11 Eif2a Rad50 Tepsin Alg12 Card6 Pip5k1c Atp6v1d Mpv17l2 Ccdc134
Polr2l Tmem106c Fbll1 Gimap1 3110070M22Rik Commd8 Sfxn5 Ccar1 Pacrgl Rbm12 Atf7ip Rufy4 Tanc1 Eef1akmt1 Asxl2 Zfp61 Ncaph Slc39a10 Ruvbl2 Rmc1 Cabin1 Ppp1r18 Fibp Smim8 Cdipt
Slc7a6 Rfc4 Herc2 Paxx Adcy7 Spink10 Rab21 Yif1b Phkg2 Tnrc6c Zfp672 Dtwd2 Usp19 Dnajc24 Stk4 Chst15 Eloa Xntrpc Pon2 Grcc10 Castor1 Ewsr1 Zkscan1 Spata13 Nhlrc3
Serpinb9 Tpx2 Parvg Ankrd9 Frmd6 Slc16a5 Tmx2 Jagn1 Ogfr Klhdc10 Cfap126 Csnk1a1 U2surp Myadml2 Slc60a2b Nol12 Unk Nod1 Map1lc3b Ctps1 Get4 Taf1a Mrpl57 Klhl35 Lman2
Mrpl1 Cenpp Bod1l Bak1 Pnpla8 Pik3r4 Kbtbd2 Mtnd6 Iqcg Tpbg Duoxa2 Arhgap4 Ulbp1 Trim27 Pmm2 Zfp345 Etnk1 Atp5pb Dlg3 Maskbp3 Zdhhc4 Rassf4 Setdb2 Wdr5b Mettl16
Mtmr9 Tmtc1 Hif1an Cyp51 Foxp4 Cdc37 Ankrd46 Gpatch2l Bud31 Mrps33 Kank4 Zfp444 Ep300 Tsr2 Fbxo36 Ndufs1 Tmem69 Wdr43 Ppwd1 Mzt1 Adi1 Def8 Timp1 Eif5 Hgh1
Rnf168 Trir Pigu Snw1 Disp1 Grk2 Hook2 Zfp691 H4c1 Pcmtd2 Capza1 Cacna2d4 Ctsc Stxbp4 Barhl1 Ldlrap1 Tas1r1 Add3 Mus81 Rabepk Map3k7 Usp5 A830005F24Rik Zfp456 Birc5
Psma3 Ssmem1 Septin2 Dhrs7b Rnf169 Dexi Gm20390 Aarsd1 Gm28036 Nono Lamtor5 Dpp9 Klf11 Det1 Fbxw8 4930550C14Rik Hacl1 Pdcd11 Mphosph6 Mff Bcl7c Rpl7 Ifi27l2a Chrna9 Dpy19l1
9530068E07Rik Ttc13 Wdr41 Vav1 H2ax Racgap1 Glce Ndufa2 Btd Slfn2 Rftn1 Emc4 Tubgcp3 Vopp1 Slc17a5 Tiprl Puf60 Tbcd Per1 H13 Larp4b Polr2b Rit1 Arl6ip6 Zbtb40
Orai3 Zfp646 Entpd6 Pcdhga8 Cop1 Stimate Tm2d2 Dnajc27 Tmem161a Tcam1 Atp5if1 Stau1 Nudt5 Zfp229 Aim2 Plcb4 Lmtk3 Fbxl19 Panx1 B4galt5 Them4 Mccc1 Zcchc7 Tmem9b Timm21
Tm7sf2 Mettl3 Lsm4 Etv5 Trpc4ap Glod4 Krtap10-29 Max Scp2 Cpap Psmd3 Pax9 Zfp87 Ttpal Myo18a Myo19 Clptm1 Nsmce2 Nadk2 Stt3a Taz Idh3g Dph1 Rgs18 Pde4dip
Anapc2 Oscp1 Stk32c Golga7 Rexo1 Atp6v0b Rps6ka2 Gm44503 Mrps10 Rexo4 Mrpl21 Vps26b Tmub1 Grk3 Alg9 Ppp3ca Pum3 Pinx1 Mrm3 Phf19 Cfdp1 Man1b1 Guf1 Tgfbrap1 Cspp1
Zfp655 Niban2 Myh7b Taf8 Sec61a1 Noc4l Apex1 Bdh2 Ica1 Ttf2 Tars3 Bcl2a1d Eme1 Nedd4 Bicd2 Metap1 Hepacam2 Ruvbl1 Tmem14a Gm7008 Tank A930003A15Rik Slc4a1ap Zrsr2 Zfp65
Rgp1 Gpr173 Phlpp1 Gripap1 Glipr2 Surf4 Mrps31 Fndc8 Tnfaip8l3 Kcnab2 Cryzl1 Slc38a10 Dll3 Inava Tnni1 Gnl2 Taf3 Vcan Chst3 Recql4 Rnaseh1 Pebp1 Itpa Slfn1 Vps8
Lrrc20 Pcid2 Pik3ip1 Lrpap1 Chrdl2 Rbm26 Klhl20 Wdr38 Chchd7 Alkbh7 Ist1 Rpl18 Ccni Sfswap Id2 P2ry2 Borcs6 Skic3 Pdcd2l Ferry3 Thoc6 Sqle Ppm1h Stard6 Uba7
Tmem168 Clec2d Hck Lrch4 Asb7 Rpia 4933424G06Rik Cct8 Ing2 H2ac13 Inpp5e Zfp617 Tlcd1 Mageb3 Itpka Lrp12 Ngdn Ing1 Atp6v0d1 Stk36 Atp1b2 Cpt1a Wdr62 Cstf2t Aspm
Thoc1 Lrp10 Entpd7 Palm Srms Mlec Nfs1 Cdc123 Evi5 Nup54 Rnf113a1 N4bp2l2 Ppp2r2b Arpc5 Ptprd Pik3r6 Ndufs3 Cant1 Ebag9 C1galt1 Matr3 Sp3 Dhps Cpeb3 Ttbk2
Cdc34 Prss28 Ccndbp1 Tmem123 Vmp1 Flrt3 Rps7 Tor1b Tnip2 Limk1 Zer1 Palb2 Srsf9 Styxl1 Lime1 Inpp5f Selenot Msl3l2 Tbc1d12 Eda Kiaa0895 Pex16 Rnf128 Khsrp Tmem220
Dnajb11 Ube2i Pecr Ecd Zc3h12d Agpat4 Mbd3 Chid1 Ece2 Smarcd1 Nvl Rnf8 Cybc1 Clcn2 Atad5 Lamp2 Coq7 Mcm2 Synrg Ralgps2 Calcoco1 Rgs1 Slc38a12 Coro2a Armc9
Ssc4d Stam2 Ajuba Zfp28 Insig1 Mad1l1 Ccnd2 Wdr45 Heca Gnai2 Zfp777 Ggps1 Abi2 Gtse1 Eif2b2 Oas1b Krtap12-1 Sft2d1 Emg1 Gm11042 Rpl32 Mga Trp53bp2 Nr1d1 Gid4
Dapk1 Stkld1 Zfp213 Dpep2 Mt1 Hsbp1 Rufy3 Supt7l Foxo4 Fam120a Yod1 Aig1 Nop58 Shisa7 Elovl6 Cdca3 F8 Trmt10a Rap1gds1 Wfdc21 Rnf25 Gtf2h1 Dnttip1 Pla2g10 Becn1
Tex30 Stag1 Tmem217 Strbp Saal1 Gtf3c6 Lhfpl2 Icam5 Rint1 Prdm1 Cdip1 Slc1a5 Scarb2 Erbb3 Cyth4 Tbc1d14 Prx Hadha Atp5me Hk1 Snrpe Coq5 Rbm15b Mpv17 Malt1
Banf1 Orc4 Mynn Cbln3 Adat1 Arid4a Btbd7 Atosb Hax1 Arl8b Klhdc4 Sntg1 Pkig Dpp3 Ube2r2 Kmo Slc19a2 Coa3 Ccdc87 Prdm15 Bub1 Mcc Sec16a Ppm1f Mthfsd
Gtpbp4 Cd3e Unc45a Arsk Cd2ap Fem1b Pdss2 Sys1 Mctp2 Ptpn23 Igkc Psmc1 Dimt1 Bet1l Noxo1 Astl Ksr1 Anapc15 Eif4e Mrps14 Esf1 Dnajc2 Pnma8b Fmn1 Smim10l1
Uap1 Terf1 Snrpd3 Sema4d Gm20458 Paxbp1 Ptcd3 Mvp Aida Hdac6 Trip10 Agfg2 Pttg1ip Samsn1 Gimap4 Slc12a6 Erich1 Ppp1cb Arel1 Leprot Wdfy4 Gm42957 Stat5a Selenok Serp1
Srgap3 Pcna Il33 Polr3d Hyal2 Gngt2 Trim11 Atp5f1a Gspt1 Ap5m1 Chm Cd84 Mettl15 Gpatch4 Mamdc4 Crk Osbpl9 Zbtb5 Gan Flt3l Actr3 C1d Lamtor4 Ell3 Cnot10
Wdr45b Fkbp1a Cryl1 Arrdc1 Pa2g4 2610021A01Rik Usp31 Tigar Ciapin1 Camk2n1 Lmbrd2 Nrdc Pptc7 Relt Clec16a Ggact Fam3a Cstf1 Ccdc125 Nufip1 Bola2 Slc25a26 Atm Lemd3 Matcap1
Mycbp2 Arl3 Alkbh3 Ears2 Slc9d1 Clcc1 Gpbp1l1 Nom1 Gm29394 Fbxl9 Ubr4 Ndufaf4 Csnk1g3 Cep57 Igkv4-78 Tbcel Spo11 Mphosph10 Nudt16 Tec Pcmtd1 Hebp1 Tgfbr2 Xrcc5 Abraxas2
Ssr2 Mkln1 Zfp768 Xpo1 Tln1 Tspyl2 Otud1 Itprid2 Spag16 Cdk19 Heatr5a Cenatac Srp68 Slc4a7 Dnph1 Pdp1 Ddb1 Rps27 Mmd Ezr Anxa5 Fam120b Gm11168 Tatdn3 Rad54l
Anp32e Vipas39 Dennd1b Snrpd2 Apc2 Pex5l Sec23b Caprin1 Cotl1 Kazn Ccnq Zfp58 Ptp4a1 Mapk7 Stag2 Glul Chrnb2 Casp8ap2 Cystm1 Zfp113 Pigo Acbd6 Thoc3 Sec13 Dcp1b
Rad54l2 Dmac2l Abtb2 Ibtk B4gat1 Nars2 Stx1a Vcf2 Exosc7 Zfp511 Nedd1 Vma12 Prpsap1 1810024B03Rik C2cd3 Tcirg1 Rexo5 Lmbr1l Haghl Mtmr6 Pus1 Narf Nek2 Dnase1l1 Nme6
Pola1 Alg3 Xtbd1 Kcnmb4 Pcf11 Slbp Zfp688 Ppp4c Paf1 Clns1a Tesmin Zfp609 Dhfr Atf3 Kifc5b Nol7 Ndc80 Gbp7 Ppp1r36dn Tma7 Septin9 Mecr Cep97 Phospho2 Smcr8
Ndufaf1 Atg16l1 Gm8369 Zmpste24 Fahd2a Spcs2 Ercc4 Fam219b Slc25a39 Taf5 Dpm1 Atg2b Hddc3 E2f7 Dnlz Med29 Pnkd Nup37 Nat2 Zkscan16 Mief1 Smim13 Hgfac Mrps5 Ripk3
Cog4 Hmcn1 Las1l Tnfrsf1a Ap2m1 Odr4 Tns1 Sass6 Wiz Zfp418 Wdr24 Dedd2 Oasl2 Cdk5 Ybx1 Ptprj Setd1a Nipsnap2 Ubb Eef1d Chd2 Mcts2 Selenov Gfpt1 Ikzf3
Cr1l Mtfr1l Tbk1 Lsm6 Armc10 Rell1 Klhdc2 Cdan1 Brap Tom1l1 Sltm Rfk Jaml Rnf6 Retsat Lgi4 Chd3 Trpv2 Zkscan3 Gart Ighmbp2 Gm9936 Sdhd Eif4a2 Pop7
Surf6 Polr3gl Ndufs2 Itih5 Saxo6 Coq10b Picalm Noa1 Mief2 Tst Tubd1 Polr2m Cyfip2 Trmt5 Fam193a 1700056E22Rik Fbxo24 Zfp318 Trpm8 Pbld1 Ilf3 Rttn Afg1l Clic4 Fkbp2
Pam16 Gramd1a Pik3r2 Agpat5 Nars1 Ube2v1 Cwc25 Sh3glb1 Igkv14-126 Tab2 Sap30bp Rad1 Slc39a4 Ubp1 Utp11 Ywhaz Zfp334 Rprd1b Tff2 Pomt1 Mov10l1 Fn3k Kdm4c Socs1 Oard1
Kin Arfgap1 Tmem184c Nop10 Ino80d Rtcb Phf3 Lrrc47 Ebp Igsf9 Tfb1m Arhgap24 Pnp Lzic Sepsecs Zfp169 Zfp51 Fzr1 Mgat5 Arpc3 Dlst Tomm40 Synj2bp Eri2 Ctbs
Zfp189 Map7d1 Usp37 Coa4 Sprtn Incenp Eif4g2 Mrpl15 Nsmce1 Epsti1 Eif2b1 Anapc7 Nfya Gramd1c Klk1 Zfp62 Magoh Lrtm2 Hccs Duox2 H2ac22 Smim30 Dock10 Blvra Shcbp1l
Htatsf1 Ikzf4 Ankrd13b Rsbn1l Nap1l4 Ndufs8 Srgap2 Ptov1 Slc7a8 Armc7 Cyp39a1 Eif3m Lsm14b Fan1 Rad21 B9d1 Glmp Nup50 Tmem217b Syn3 Dnah17 Mrpl3 Cwf19l2 Golga1 Cnot6l
Wdr82 Ppfia3 Faap24 Txndc11 Gak Rps27l Fasn Mrgpre Pced1b Gpr153 Exoc6 Cnn2 Cdc37l1 S100a3 Exosc9 Ddx42 Aamp Zfp119a Ccnl1 Rela Psmb3 H1f3 Ddx19b Impa1 Edem2
Ncoa4 2210016L21Rik Dync1li2 Smad5 Prkar1a Pde4d Mfsd12 Eif3c Zfp827 Wdr89 Sart1 Zfp472 Usf1 Dusp5 Myo10 Ptpa Tmem160 Hcfc2 Mak16 Tmcc3 Ell2 Zbtb49 Rnf111 Extl1 Mif
Mrpl51 Mrpl50 Pcdhgb6 Ints6l Adamts6 Edc4 Rnf216 Lrp2bp Ssbp2 Zswim9 Lsm8 Tmtc4 Wipi1 Ccdc18 Prpf31 Egr2 Lmf1 Nup93 Hnrnph2 Wdr53 Nif3l1 Tmem260 Cirsr Fbp2 Ehmt1
Rbm39 Ifit1bl2 Rsrc1 Repin1 Zfp120 Coq9 Nckap1l Ier2 Rer1 Ccdc78 Ube2z Lancl2 Sesn1 R3hdm4 Gss Yrdc Aurkaip1 Glra1 Wdr44 Eif3b Zdhhc21 Tsacc Med6 Slc25a32 Trappc9
Pdxp Smu1 Poli Brca2 Rcc2 Cep55 Rpl28 Dnm3 Zc3h7a AA474408 Camkmt Pitpna Serac1 Jtb Castor2 Slx1b Gm20695 Kdm4d Wars1 Irak2 Vps35l Ston1 St3gal2 Gpi1 Bola3
Klf9 Gpam Hltf Chsy1 Rnf41 Ift172 Tex9 Tmem119 Ash1l Tbc1d2 Tmem126a Nop16 Ugdh Sptbn1 Krtap5-4 Map3k8 Zmynd12 Map2k5 4921504E06Rik Exoc5 Sucla2 Eloc Spc25 Pycr1 Copg1
Isoc1 Entpd5 Chrna7 Sacm1l

Transcription factor: Ascl2 (achaete-scute family bHLH transcription factor 2)
